microRNA set: GO0042633 hair cycle
Species: Mus musculus
Database: miEAA, miRWalk GO mature

microRNAs (1):
mmu-miR-340-5p
